Disease: Joubert syndrome 9
Species: Drosophila melanogaster
Database: Alliance of Genome Resources disease annotations
Description: A Joubert syndrome that has material basis in homozygous or compound heterozygous mutation in the CC2D2A gene on chromosome 4p15.
Identifier: DOID:0111004
Synonyms: JBTS9
Parent terms: is a Joubert syndrome; is a digenic disease; is a intellectual disability; is a kidney disease; is a Eye Abnormalities
Evidence codes: IEA electronic annotation

Associated genes (1):
- Cc2d2a (Coiled-coil and C2 domain containing 2A): implicated via orthology, IEA based on CC2D2A (Hsa)
